Organism: Homo sapiens
Source: Harmonizome dataset Pathway Commons Protein-Protein Interactions
Set type: interacting protein
Association: protein-protein associations from low-throughput or high-throughput protein-protein interaction data
Measurement: association by data aggregation

Genes (13):
C2 C3 C4A C4B C5AR1 C6 C7 C8B C9 CFB CPB2 CPN1 UBC

Set: C5
complement component 5. The protein encoded by this gene is the fifth component of complement, which plays an important role in inflammatory and cell killing processes. This protein is comprised of alpha and beta polypeptide chains that are linked by a disulfide bridge. An activation peptide, C5a, which is an anaphylatoxin that possesses potent spasmogenic and chemotactic activity, is derived from the alpha polypeptide via cleavage with a convertase. The C5b macromolecular cleavage product can form a complex with the C6 complement component, and this complex is the basis for formation of the membrane attack complex, which includes additional complement components. Mutations in this gene cause complement component 5 deficiency, a disease where patients show a propensity for severe recurrent infections. Defects in this gene have also been linked to a susceptibility to liver fibrosis and to rheumatoid arthritis. [provided by RefSeq, Jul 2008] (NCBI Entrez Gene Database, 727)
Link: http://www.ncbi.nlm.nih.gov/gene/727
